# PHENOBARBITAL

Organism: Homo sapiens
Source: Harmonizome dataset DGIdb Drug Targets 2026
Set type: drug
Association: protein-drug associations by data aggregation and curation
Measurement: association by data aggregation

A member of the class of barbiturates, the structure of which is that of barbituric acid substituted at C-5 by ethyl and phenyl groups. (Chemical Entities of Biological Interest Ontology, CHEBI_8069)

Genes (37):
- PGD (phosphogluconate dehydrogenase)
- GSTA1 (glutathione S-transferase alpha 1)
- UGT2B15 (UDP glucuronosyltransferase family 2 member B15)
- TAT (tyrosine aminotransferase)
- UGT1A4 (UDP glucuronosyltransferase family 1 member A4)
- NR1I3 (nuclear receptor subfamily 1 group I member 3)
- UGT1A6 (UDP glucuronosyltransferase family 1 member A6)
- UGT1A5 (UDP glucuronosyltransferase family 1 member A5)
- FOS (Fos proto-oncogene, AP-1 transcription factor subunit)
- UGT1A10 (UDP glucuronosyltransferase family 1 member A10)
- GRIK2 (glutamate ionotropic receptor kainate type subunit 2)
- CYP1A1 (cytochrome P450 family 1 subfamily A member 1)
- UGT1A9 (UDP glucuronosyltransferase family 1 member A9)
- SCN2A (sodium voltage-gated channel alpha subunit 2)
- MTHFR (methylenetetrahydrofolate reductase)
- PTH (parathyroid hormone)
- GRIA3 (glutamate ionotropic receptor AMPA type subunit 3)
- CYP2B6 (cytochrome P450 family 2 subfamily B member 6)
- GRIA1 (glutamate ionotropic receptor AMPA type subunit 1)
- GRIA2 (glutamate ionotropic receptor AMPA type subunit 2)
- CHRNA4 (cholinergic receptor nicotinic alpha 4 subunit)
- BAX (BCL2 associated X, apoptosis regulator)
- PRL (prolactin)
- CHRNA7 (cholinergic receptor nicotinic alpha 7 subunit)
- GABRA4 (gamma-aminobutyric acid type A receptor subunit alpha4)
- GABRA6 (gamma-aminobutyric acid type A receptor subunit alpha6)
- GABRA3 (gamma-aminobutyric acid type A receptor subunit alpha3)
- NR1I2 (nuclear receptor subfamily 1 group I member 2)
- GABRA2 (gamma-aminobutyric acid type A receptor subunit alpha2)
- GABRA5 (gamma-aminobutyric acid type A receptor subunit alpha5)
- GABRA1 (gamma-aminobutyric acid type A receptor subunit alpha1)
- ABCB1 (ATP binding cassette subfamily B member 1)
- CYP1A2 (cytochrome P450 family 1 subfamily A member 2)
- CYP2C9 (cytochrome P450 family 2 subfamily C member 9)
- CYP2C19 (cytochrome P450 family 2 subfamily C member 19)
- CYP2D6 (cytochrome P450 family 2 subfamily D member 6 (gene/pseudogene))
- CYP3A4 (cytochrome P450 family 3 subfamily A member 4)

Link: https://dgidb.org/results?searchType=drug&searchTerms=PHENOBARBITAL
